# GO0060039 pericardium development

Organism: Rattus norvegicus
Source: miEAA, miRWalk GO mature

microRNAs (1):
- rno-miR-23b-3p
